# pentose-phosphate shunt

Organism: Candida albicans SC5314
Source: Gene Ontology annotations
Aspect: biological process
Evidence codes: IBA biological aspect of ancestor; IEA electronic annotation

The metabolic process in which glucose-6-phosphate is oxidized to form carbon dioxide (CO2) and ribulose 5-phosphate, coupled to reduction of NADP+ to NADPH; ribulose 5-P then enters a series of reactions that can yield biosynthetic precursors (ribose-5-phosphate and erythrose-4-phosphate) and glycolytic intermediates (fructose-6-phosphate and glyceraldehyde-3-phosphate).

Genes annotated directly (4):
- SOL3 (6-phosphogluconolactonase): acts upstream of or within, IEA
- CAALFM_C209970CA (uncharacterized protein): acts upstream of or within, IEA
- GND1 (phosphogluconate dehydrogenase (decarboxylating)): acts upstream of or within, IEA
- TKL1 (transketolase): involved in, IBA

Further genes annotated to more specific terms (4):
CAALFM_C700150WA, RKI1, TAL1, ZWF1

Identifier: GO:0006098
Synonyms: hexose monophosphate pathway; pentose phosphate pathway; pentose phosphate shunt; pentose-phosphate pathway
Parent terms: is a NADPH regeneration; is a glucose 6-phosphate metabolic process
Child terms with annotated genes: pentose-phosphate shunt, oxidative branch (4); pentose-phosphate shunt, non-oxidative branch (3)
